Organism: Xenopus laevis
Source: Alliance of Genome Resources disease annotations
Evidence codes: IEA electronic annotation

Associated genes (2):
- atl1.L (atlastin GTPase 1 L homeolog): implicated via orthology, IEA based on ATL1 (Hsa)
- atl1.S (atlastin GTPase 1 S homeolog): implicated via orthology, IEA based on ATL1 (Hsa)

Disease: hereditary spastic paraplegia 3A
A hereditary spastic paraplegia that is characterized by lower limb weakness and spasticity that is generally non-progressive or extremely slow and has material basis in mutation in the ATL1 gene on chromosome 14q22.
Identifier: DOID:0110791
Synonyms: autosomal dominant familial spastic paraplegia 1; autosomal dominant spastic paraplegia 3; autosomal dominant spastic paraplegia type 3; FSP1; spastic paraplegia 3; spastic paraplegia 3A
Parent terms: is a autosomal dominant disease; is a hereditary spastic paraplegia
